Cell type: M2 macrophage, Lung, HPV-driven malignancy
Species: Mus musculus
Database: CellMarker 2.0
Cell Ontology: CL:0000890
Papers: ATR inhibition potentiates the radiation induced inflammatory tumor microenvironment. Clinical cancer research : an official journal of the American Association for 2019 (PMID 30770349)
Tissue: Lung
Condition: HPV-driven malignancy

Marker genes (1):
- Mrc1 (mannose receptor, C type 1): reported as CD206; experiment (PMID 30770349)
